Organism: Homo sapiens
Source: Harmonizome dataset GO Biological Process Annotations 2015
Set type: biological process

Genes (37):
CALR, CAMK2B, CDC20, DAZL, DMRT1, DUSP1, FBXO43, FBXO5, FZR1, GPR3, HORMAD1, LIF, MOS, MSH2, MSX1, MSX2, NANOS2, NPM2, NPPC, NPR2, OSM, OVOL1, PDE3A, PIWIL2, PLCB1,
PRDM9, PRKACB, PRKAR1A, RAD1, RPS6KA2, SIRT2, SPATA22, STRA8, UBE2B, WEE2, WNT4, WNT5A

Gene list: regulation of meiotic cell cycle
Any process that modulates the rate or extent of progression through the meiotic cell cycle. (Gene Ontology, GO_0051445)
Link: http://amigo.geneontology.org/amigo/term/GO:0051445
